DCTN1 (Homo sapiens): relations recorded in curated interaction databases

DCTN1 interacts with AATK (IntAct/BioGRID) [PMID 35384245]; ABCF3 (BioGRID) [PMID 34079125]; ABRACL (IntAct/BioGRID) [PMID 26638075]; ACBD3 (BioGRID) [PMID 35831314]; ACTA2 (IntAct/BioGRID) [PMID 28514442]; ACTB (BioGRID) [PMID 35271311]; ACTC1 (BioGRID) [PMID 30890647]; ACTG1 (BioGRID) [PMID 35271311]; ACTR10 (IntAct/BioGRID) [PMID 26638075, 27173435, 28514442, 33961781, 34079125]; ACTR1A (IntAct/BioGRID/HPRD) [PMID 7878030, 20360068, 26344197, 26638075, 27173435, 28514442 and 3 more]; ACTR1B (IntAct/BioGRID/HPRD) [PMID 12857853, 26186194, 26344197, 26638075, 28514442, 33961781]; AGAP3 (BioGRID) [PMID 35271311]; AGK (IntAct/BioGRID) [PMID 26638075]; AHI1 (IntAct/BioGRID) [PMID 27173435]; AKT1 (IntAct/BioGRID) [PMID 21900206]; AKTIP (IntAct/BioGRID) [PMID 17353931]; ANKFY1 (BioGRID) [PMID 35831314]; ANKRD13D (IntAct) [PMID 32814053]; ANKRD28 (BioGRID) [PMID 34079125]; ANKRD52 (BioGRID) [PMID 34079125]; ANXA1 (IntAct/BioGRID) [PMID 26638075]; AP2B1 (IntAct) [PMID 32814053, 35044719]; APC (BioGRID) [PMID 34079125]; APEX1 (BioGRID/HPRD) [PMID 9361024, 28986522]; APP (IntAct) [PMID 32814053].
DCTN1 interacts with ARF6 (IntAct) [PMID 17353931]; ARHGAP11A (BioGRID) [PMID 35271311]; ARHGAP21 (BioGRID) [PMID 34079125]; ARHGEF2 (IntAct/BioGRID) [PMID 26638075, 34079125]; ASMTL (IntAct) [PMID 32814053]; ATF3 (IntAct) [PMID 32814053]; AURKA (BioGRID) [PMID 32989298]; AURKB (IntAct/BioGRID) [PMID 26638075]; BAG3 (IntAct/BioGRID) [PMID 21252941, 33783327]; BAG6 (IntAct) [PMID 32814053]; BAP1 (BioGRID) [PMID 35446349]; BBS1 (IntAct/BioGRID) [PMID 18000879, 32814053]; BBS4 (IntAct/BioGRID) [PMID 15107855, 18000879]; BICD1 (IntAct/HPRD) [PMID 16473624, 17139249]; BICD2 (BioGRID/HPRD) [PMID 11483508, 16473624, 22956769, 28718761]; BIRC3 (BioGRID) [PMID 30948266]; BIRC5 (IntAct) [PMID 32814053]; BMERB1 (IntAct/BioGRID) [PMID 28514442, 33961781]; BRCA1 (BioGRID) [PMID 26831064]; BRK1 (IntAct) [PMID 32814053]; BTBD8 (BioGRID) [PMID 29262337, 34079125]; BTF3 (IntAct/BioGRID) [PMID 26638075]; BTF3L4 (IntAct/BioGRID) [PMID 26638075]; BZW1 (IntAct/BioGRID) [PMID 17353931, 26344197]; CAMK2A (IntAct/BioGRID) [PMID 27173435].
DCTN1 interacts with CAMSAP1 (IntAct/BioGRID) [PMID 26638075, 34079125]; CAMSAP2 (IntAct/BioGRID) [PMID 26638075, 34079125]; CAMSAP3 (BioGRID) [PMID 34079125]; CAPRIN1 (BioGRID) [PMID 35831314]; CAPZA1 (IntAct/BioGRID) [PMID 27173435, 33961781]; CAPZA2 (IntAct/BioGRID) [PMID 26186194, 26496610, 26638075, 28514442, 33961781]; CAPZB (IntAct/BioGRID) [PMID 26344197, 27173435, 28514442, 33961781, 35271311]; CASP2 (HPRD) [PMID 11425872]; CASP3 (IntAct/HPRD) [PMID 11425872, 32814053]; CASP4 (IntAct) [PMID 17353931]; CASP7 (HPRD) [PMID 11425872]; CASS4 (IntAct) [PMID 31413325]; CC2D1A (IntAct/BioGRID) [PMID 26638075, 34079125]; CC2D1B (BioGRID) [PMID 26344197]; CCAR1 (BioGRID) [PMID 26344197]; CCDC124 (IntAct/BioGRID) [PMID 26638075, 34079125]; CCDC138 (BioGRID) [PMID 34079125]; CCDC88A (BioGRID) [PMID 28718761]; CCDC88C (BioGRID) [PMID 28718761]; CCNB1 (IntAct/BioGRID) [PMID 26638075, 34079125]; CCSER2 (BioGRID) [PMID 34079125]; CD2AP (IntAct) [PMID 31413325]; CDC27 (BioGRID) [PMID 34079125]; CDC37 (IntAct/BioGRID) [PMID 21900206]; CDK5RAP2 (IntAct) [PMID 35709258].
DCTN1 interacts with CENPE (BioGRID) [PMID 34079125]; CENPJ (BioGRID) [PMID 34079125]; CEP131 (BioGRID) [PMID 34079125]; CEP162 (BioGRID) [PMID 34079125]; CEP170 (IntAct/BioGRID) [PMID 26638075, 34079125]; CEP170B (IntAct/BioGRID) [PMID 26638075, 34079125]; CEP290 (BioGRID) [PMID 34079125]; CEP350 (BioGRID) [PMID 34079125]; CEP41 (IntAct/BioGRID) [PMID 26638075, 34079125]; CEP44 (IntAct/BioGRID) [PMID 26638075, 34079125]; CEP55 (BioGRID) [PMID 34079125]; CEP63 (IntAct) [PMID 35709258]; CEP72 (BioGRID) [PMID 34079125]; CFAP97 (IntAct/BioGRID) [PMID 26638075, 34079125]; CFDP1 (BioGRID) [PMID 35831314]; CFTR (IntAct/BioGRID) [PMID 26618866, 31324722, 36012204]; CHD4 (BioGRID) [PMID 35831314]; CHTOP (IntAct/BioGRID) [PMID 26638075]; CIAO1 (IntAct) [PMID 17353931]; CIT (BioGRID) [PMID 31586073]; CKAP2 (IntAct/BioGRID) [PMID 26638075, 34079125]; CKAP2L (IntAct/BioGRID) [PMID 26638075, 34079125]; CLASP1 (IntAct/BioGRID) [PMID 26638075, 34079125, 35271311]; CLASP2 (IntAct/BioGRID) [PMID 26638075, 34079125, 35271311]; CLIP1 (IntAct/DIP/BioGRID/HPRD) [PMID 12789661, 16362039, 17828275, 17828277, 26638075, 34079125 and 1 more].
DCTN1 interacts with CLTC (IntAct/BioGRID) [PMID 26638075]; COPS3 (IntAct) [PMID 32814053]; CPVL (IntAct/BioGRID) [PMID 26638075]; CRYAB (IntAct) [PMID 26465331]; CTIF (BioGRID) [PMID 33783327]; CUL3 (IntAct/BioGRID) [PMID 21145461, 35563538]; CUL4A (BioGRID) [PMID 32235678]; CYFIP1 (BioGRID) [PMID 26344197]; CYLD (BioGRID) [PMID 27591049]; DCDC2 (IntAct/BioGRID) [PMID 26638075, 34079125]; DCLK1 (IntAct/BioGRID) [PMID 26638075, 34079125]; DCLK2 (IntAct/BioGRID) [PMID 26638075, 34079125]; DCTN2 (BIND/IntAct/BioGRID/HPRD) [PMID 10671518, 12401177, 15580264, 22939629, 22956769, 26186194 and 8 more]; DCTN3 (IntAct/BioGRID/HPRD) [PMID 9722614, 10671518, 26638075, 27173435, 28514442, 32814053 and 1 more]; DCTN4 (IntAct/BioGRID/HPRD) [PMID 10671518, 26344197, 26638075, 27173435, 28514442, 28718761 and 3 more]; DCTN5 (IntAct/BioGRID) [PMID 26638075, 28514442, 33961781, 35831314]; DCTN6 (IntAct/BioGRID) [PMID 26638075, 27173435, 28514442, 33961781]; DDR1 (IntAct) [PMID 22057045]; DHX29 (BioGRID) [PMID 34079125]; DHX57 (BioGRID) [PMID 34079125]; DIAPH3 (BioGRID) [PMID 34079125]; DISC1 (IntAct/BioGRID) [PMID 17043677, 31413325]; DLGAP5 (IntAct/BioGRID) [PMID 26638075, 34079125]; DLX3 (IntAct) [PMID 32814053]; DNAJA2 (BioGRID) [PMID 26344197].
DCTN1 interacts with DNAJC21 (BioGRID) [PMID 34079125]; DNM2 (IntAct/BioGRID) [PMID 26638075]; DOT1L (BioGRID) [PMID 35850772]; DST (BioGRID) [PMID 14581450]; DSTYK (IntAct/BioGRID) [PMID 28514442]; DTNBP1 (BioGRID) [PMID 17043677]; DUSP12 (BioGRID) [PMID 27432908]; DUSP13A (BioGRID) [PMID 27432908]; DUSP13B (BioGRID) [PMID 27432908]; DVL1 (IntAct/BioGRID) [PMID 26638075]; DYNC1H1 (IntAct/BioGRID) [PMID 14600259, 22939629, 22956769, 26344197, 26496610, 26638075 and 3 more]; DYNC1I1 (IntAct/BioGRID) [PMID 21900206, 22956769, 23475693, 28718761, 32814053]; DYNC1I2 (IntAct/BioGRID/HPRD) [PMID 8522607, 26344197, 26638075, 28718761, 34079125, 35271311]; DYNC1LI1 (BioGRID) [PMID 22956769, 28718761, 34079125, 35271311, 35831314]; DYNC1LI2 (BioGRID) [PMID 28718761, 34079125, 35271311]; DYNC2LI1 (IntAct/HPRD) [PMID 12401177, 21252941]; DYNLL1 (BioGRID) [PMID 11056532, 35271311, 35831314]; DYNLL2 (BioGRID) [PMID 35271311]; DYNLRB1 (BioGRID) [PMID 28718761]; DYNLT1 (BioGRID) [PMID 26638075, 28718761]; EBNA1BP2 (IntAct/BioGRID) [PMID 26638075]; ECPAS (BioGRID) [PMID 20682791]; EDF1 (BioGRID) [PMID 34079125]; EEF1A1 (BioGRID) [PMID 33783327]; EFTUD2 (BioGRID) [PMID 28515276].
DCTN1 interacts with EGFR (BioGRID) [PMID 36736316]; EGLN3 (BioGRID) [PMID 26972000]; EIF2A (BioGRID) [PMID 26344197]; EIF3D (BioGRID) [PMID 35831314]; EIF3L (BioGRID) [PMID 35831314]; EMC3 (IntAct/BioGRID) [PMID 26638075]; EML1 (IntAct/BioGRID) [PMID 26638075]; EML4 (IntAct/BioGRID) [PMID 26638075, 34079125]; ENKUR (IntAct) [PMID 32814053]; ENO3 (IntAct/BioGRID) [PMID 23414517]; ENSA (BioGRID) [PMID 34079125]; EPB41 (BioGRID) [PMID 10189366]; ERLIN2 (IntAct/BioGRID) [PMID 26638075]; ESD (BioGRID) [PMID 35271311]; ESPL1 (BioGRID) [PMID 34079125]; ESR2 (BioGRID) [PMID 29509190]; ESRP1 (IntAct) [PMID 32814053]; EZH2 (BioGRID) [PMID 36517590]; FAM161A (BioGRID) [PMID 34079125]; FAM83D (IntAct/BioGRID) [PMID 26638075]; FBXL5 (BioGRID) [PMID 17532294]; FBXO32 (BioGRID) [PMID 33462405]; FBXW4 (BioGRID) [PMID 23658844]; FBXW7 (BioGRID) [PMID 33658012]; FDXR (IntAct/BioGRID) [PMID 26638075].
DCTN1 interacts with FEZ2 (IntAct) [PMID 32814053]; FLII (BioGRID) [PMID 35831314]; FLNC (BioGRID) [PMID 22939629]; FXR1 (IntAct/BioGRID) [PMID 21653829]; FZR1 (BioGRID) [PMID 33306668]; G3BP1 (BioGRID) [PMID 35831314]; GANAB (BioGRID) [PMID 35831314]; GAS2L3 (IntAct/BioGRID) [PMID 26638075, 34079125]; GBF1 (BioGRID) [PMID 31519766]; GEN1 (BioGRID) [PMID 34079125]; GKAP1 (BioGRID) [PMID 34079125]; GPATCH1 (IntAct/BioGRID) [PMID 26638075]; GPX1 (IntAct/BioGRID) [PMID 26638075]; GRB2 (BioGRID/HPRD) [PMID 8955163]; GRWD1 (BioGRID) [PMID 29991511]; GSK3B (HPRD) [PMID 17139249]; GSTK1 (IntAct/BioGRID) [PMID 17353931]; GTSE1 (IntAct/BioGRID) [PMID 26638075, 34079125]; H2BC3 (BioGRID) [PMID 27248496]; H4C1 (BioGRID) [PMID 27248496]; H4C11 (BioGRID) [PMID 27248496]; H4C12 (BioGRID) [PMID 27248496]; H4C13 (BioGRID) [PMID 27248496]; H4C14 (BioGRID) [PMID 27248496]; H4C15 (BioGRID) [PMID 27248496].
DCTN1 interacts with H4C16 (BioGRID) [PMID 27248496]; H4C2 (BioGRID) [PMID 27248496]; H4C3 (BioGRID) [PMID 27248496]; H4C4 (BioGRID) [PMID 27248496]; H4C5 (BioGRID) [PMID 27248496]; H4C6 (BioGRID) [PMID 27248496]; H4C8 (BioGRID) [PMID 27248496]; H4C9 (BioGRID) [PMID 27248496]; HAP1 (BioGRID/HPRD) [PMID 9361024, 9454836]; HAPSTR1 (BioGRID) [PMID 35776542]; HAUS4 (IntAct/BioGRID) [PMID 26638075]; HAUS5 (BioGRID) [PMID 34079125]; HAUS6 (IntAct/BioGRID) [PMID 26638075, 34079125]; HAUS7 (IntAct/BioGRID) [PMID 26638075]; HAUS8 (IntAct/BioGRID) [PMID 26638075, 34079125]; HDAC1 (BioGRID) [PMID 34709266]; HDAC2 (BioGRID) [PMID 35831314]; HDAC6 (IntAct/BioGRID) [PMID 12024216, 32814053, 33783327]; HECTD1 (BioGRID) [PMID 35831314]; HEXIM1 (BioGRID) [PMID 29845934]; HEY1 (BioGRID) [PMID 27129302]; HMMR (IntAct/BioGRID) [PMID 26638075, 34079125]; HNRNPU (BioGRID) [PMID 35831314]; HOOK1 (BioGRID) [PMID 28718761]; HOOK3 (BioGRID) [PMID 28718761].
DCTN1 interacts with HOXA1 (IntAct/BioGRID) [PMID 21653829]; HSPA12B (BioGRID) [PMID 33957083]; HSPA1A (BioGRID) [PMID 32687490]; HSPA1B (BioGRID) [PMID 32687490]; HSPA7 (BioGRID) [PMID 32687490]; HSPA8 (BioGRID) [PMID 32687490]; HSPB2 (IntAct/BioGRID) [PMID 26465331]; HTT (HPRD) [PMID 9454836]; HYOU1 (IntAct/BioGRID) [PMID 26638075]; HYPK (IntAct/BioGRID) [PMID 26638075]; IBTK (BioGRID) [PMID 34079125]; IFT20 (IntAct) [PMID 32814053]; IFT74 (BioGRID) [PMID 34079125]; IGF2BP2 (IntAct/BioGRID) [PMID 26638075]; INAVA (IntAct/BioGRID) [PMID 28514442, 33961781]; IPO7 (IntAct/BioGRID) [PMID 26638075, 34079125]; IPO8 (BioGRID) [PMID 34079125]; IPO9 (IntAct/BioGRID) [PMID 26638075, 34079125]; IQSEC1 (IntAct) [PMID 32814053]; IRF3 (IntAct/BioGRID) [PMID 25609649]; JAKMIP1 (BioGRID) [PMID 34079125]; JUN (IntAct) [PMID 25609649]; KATNAL2 (IntAct) [PMID 26929214]; KDM1A (BioGRID) [PMID 34709266]; KIAA0408 (IntAct/BioGRID) [PMID 21900206].
DCTN1 interacts with KIAA1217 (BioGRID) [PMID 34079125]; KIF11 (BioGRID/HPRD) [PMID 9235942]; KIF14 (IntAct/BioGRID) [PMID 26638075, 31586073, 34079125]; KIF1B (BioGRID) [PMID 34079125]; KIF20A (BioGRID) [PMID 31586073]; KIF2A (IntAct/BioGRID) [PMID 26638075, 34079125]; KIF2C (IntAct/BioGRID) [PMID 26638075, 34079125]; KIF3A (IntAct) [PMID 23386061]; KIF7 (BioGRID) [PMID 34079125]; KIFBP (IntAct) [PMID 32814053]; KLHL2 (IntAct/BioGRID) [PMID 28514442, 33961781]; KLHL20 (IntAct) [PMID 32814053]; KNSTRN (IntAct/BioGRID) [PMID 26638075, 34079125]; KPNA2 (BioGRID) [PMID 35831314]; L3MBTL3 (IntAct) [PMID 32814053]; LARP7 (BioGRID) [PMID 29845934]; LASP1 (IntAct/BioGRID) [PMID 26638075]; LCOR (IntAct) [PMID 35914814]; LDHAL6B (IntAct) [PMID 32814053]; LGR4 (BioGRID) [PMID 24639526]; LONP1 (IntAct/BioGRID) [PMID 26638075]; LRRK2 (IntAct) [PMID 31046837]; LSM14B (IntAct/BioGRID) [PMID 26638075]; LSM8 (IntAct) [PMID 32814053]; LTV1 (IntAct/BioGRID) [PMID 26638075, 34079125].
DCTN1 interacts with LUZP1 (IntAct/BioGRID) [PMID 26638075, 34079125]; MACF1 (BioGRID) [PMID 34079125]; MAGEA6 (IntAct) [PMID 17353931, 32814053]; MAP1A (BioGRID) [PMID 34079125]; MAP1LC3B (IntAct/BioGRID) [PMID 26638075]; MAP1S (IntAct/BioGRID) [PMID 26638075, 34079125]; MAP2 (IntAct/BioGRID) [PMID 26638075, 34079125]; MAP2K3 (HPRD) [PMID 15375157]; MAP2K6 (HPRD) [PMID 15375157]; MAP4 (BioGRID) [PMID 34079125]; MAP7 (IntAct/BioGRID) [PMID 26638075, 34079125]; MAP7D1 (IntAct/BioGRID) [PMID 26638075, 34079125]; MAP7D2 (IntAct/BioGRID) [PMID 26638075, 34079125]; MAP7D3 (IntAct/BioGRID) [PMID 26638075, 34079125]; MAP9 (IntAct/BioGRID) [PMID 26638075, 34079125]; MAPK8IP3 (BioGRID) [PMID 33961781]; MAPRE1 (IntAct/DIP/BioGRID/HPRD) [PMID 12388762, 17828277, 23386061, 24997520, 26496610, 26638075 and 3 more]; MAPRE2 (IntAct/BioGRID) [PMID 26638075, 34079125]; MAPRE3 (IntAct/BioGRID) [PMID 26638075, 34079125]; MAPT (IntAct/BioGRID) [PMID 17932487, 26269332, 26638075, 32814053, 34079125]; MARK2 (IntAct/BioGRID) [PMID 26638075, 34079125]; MATR3 (BioGRID) [PMID 35831314]; MCCC1 (BioGRID) [PMID 22939629]; MCM3 (BioGRID) [PMID 22939629]; MCM4 (BioGRID) [PMID 35831314].
DCTN1 interacts with MCM6 (BioGRID) [PMID 35831314]; MCM7 (BioGRID) [PMID 35831314]; MED14 (BIND/BioGRID) [PMID 15604093]; MEN1 (BioGRID) [PMID 35850772]; MEPCE (BioGRID) [PMID 29845934]; MIPEP (IntAct/BioGRID) [PMID 28514442]; MISP (BioGRID) [PMID 23574715]; MOB3C (BioGRID) [PMID 37536630]; MOV10 (BioGRID) [PMID 22658674]; MPHOSPH9 (BioGRID) [PMID 34079125]; MPND (IntAct) [PMID 32814053]; MRTFA (IntAct) [PMID 32814053]; MSH6 (BioGRID) [PMID 35831314]; MTA2 (BioGRID) [PMID 35831314]; MTCL2 (BioGRID) [PMID 34079125]; MTERF1 (IntAct/BioGRID) [PMID 20195357]; MTPN (IntAct/BioGRID) [PMID 26638075]; MTUS1 (IntAct/BioGRID) [PMID 26638075, 34079125]; MYC (IntAct/BioGRID) [PMID 17353931, 29467282]; MYO19 (IntAct/BioGRID) [PMID 26496610]; MYO6 (BioGRID) [PMID 26950368]; NAA10 (IntAct/BioGRID) [PMID 26638075]; NAA15 (IntAct/BioGRID) [PMID 26638075]; NAA40 (BioGRID) [PMID 33916271]; NACA (IntAct/BioGRID) [PMID 26638075].
DCTN1 interacts with NAP1L1 (IntAct/BioGRID) [PMID 26638075, 34079125]; NAP1L4 (IntAct/BioGRID) [PMID 26638075, 34079125]; NASP (BioGRID) [PMID 35831314]; NAV1 (BioGRID) [PMID 34079125]; NCAPD2 (BioGRID) [PMID 35831314]; NCAPH (BioGRID) [PMID 35831314]; NCKAP5L (BioGRID) [PMID 34079125]; NDC80 (IntAct/BioGRID) [PMID 20664522, 26638075, 34079125]; NDUFA5 (IntAct/BioGRID) [PMID 26638075]; NEBL (IntAct/BioGRID) [PMID 26638075]; NEDD1 (IntAct/BioGRID) [PMID 26638075, 34079125]; NEK2 (IntAct/BioGRID) [PMID 21900206]; NIN (IntAct/BioGRID) [PMID 26638075, 28718761, 34079125]; NINL (IntAct/BioGRID) [PMID 26485645, 27173435, 28718761]; NMT1 (IntAct/BioGRID) [PMID 26638075]; NNT (IntAct/BioGRID) [PMID 26638075]; NOD2 (BioGRID) [PMID 27812135]; NPLOC4 (IntAct/BioGRID) [PMID 26638075]; NTRK1 (BioGRID) [PMID 25921289]; NUBP2 (IntAct/BioGRID) [PMID 26638075]; NUF2 (BioGRID) [PMID 34079125]; NUMA1 (IntAct) [PMID 23921553]; NVL (IntAct) [PMID 32814053]; NXF1 (BioGRID) [PMID 22658674]; OFD1 (BioGRID) [PMID 34079125].
DCTN1 interacts with OTUB1 (IntAct) [PMID 32814053]; OTUD7B (IntAct) [PMID 32814053]; PACSIN3 (BioGRID) [PMID 26344197]; PAFAH1B1 (IntAct/BioGRID/HPRD) [PMID 11056532, 11889140, 14584027, 26638075, 27173435]; PAK4 (BioGRID) [PMID 34079125]; PAPOLG (IntAct/BioGRID) [PMID 26638075]; PCBP1 (BioGRID) [PMID 27684187]; PCDHGC3 (IntAct) [PMID 32814053]; PCMTD2 (IntAct) [PMID 32814053]; PDGFD (IntAct/BioGRID) [PMID 28514442, 33961781]; PDLIM3 (BioGRID) [PMID 34079125]; PDZD11 (IntAct/BioGRID) [PMID 26638075]; PEX14 (IntAct/BioGRID) [PMID 21525035]; PFDN1 (IntAct/BioGRID) [PMID 21900206]; PGAM1 (IntAct/HPRD) [PMID 16169070]; PLEKHA4 (BioGRID) [PMID 31091453]; PLEKHA5 (IntAct/BioGRID) [PMID 26638075, 34079125]; PLK1 (BioGRID) [PMID 12852857, 34079125]; POLR2B (BioGRID) [PMID 22939629]; POP1 (BioGRID) [PMID 26344197]; PPP1CA (IntAct/BioGRID) [PMID 22321011]; PPP4R2 (BioGRID) [PMID 35831314]; PPP4R3A (BioGRID) [PMID 35831314]; PPP6R1 (BioGRID) [PMID 34079125]; PRC1 (IntAct/BioGRID) [PMID 26638075, 31586073, 34079125].
DCTN1 interacts with PRKCSH (BioGRID) [PMID 35831314]; PRKN (BioGRID) [PMID 35256949]; PRR36 (BioGRID) [PMID 34079125]; PSMB6 (BioGRID) [PMID 26344197]; PSMC3 (IntAct) [PMID 32814053]; PSMD11 (BioGRID) [PMID 26344197]; PSMD14 (IntAct/BioGRID) [PMID 26638075, 30745168]; PSMD7 (IntAct/BioGRID) [PMID 26638075]; PSRC1 (BioGRID) [PMID 34079125]; RAB2A (IntAct/BioGRID) [PMID 26638075]; RAB35 (IntAct/BioGRID) [PMID 26638075]; RAB3GAP2 (BioGRID) [PMID 35831314]; RAB6A (IntAct/BioGRID/HPRD) [PMID 12401177, 16473624, 16902405]; RAB7A (BioGRID) [PMID 35831314]; RAB8A (IntAct/BioGRID) [PMID 26638075]; RABGEF1 (IntAct) [PMID 32814053]; RANBP9 (BioGRID) [PMID 22939629]; RBL2 (BioGRID) [PMID 16600870]; RCOR1 (BioGRID) [PMID 34709266]; RFXANK (IntAct/BioGRID) [PMID 17353931]; RIC8A (IntAct/BioGRID) [PMID 28514442]; RIGI (BioGRID) [PMID 32513696]; RNF112 (IntAct) [PMID 32814053]; RNF113A (BioGRID) [PMID 35819319]; RNF14 (BioGRID) [PMID 35831314].
DCTN1 interacts with RNF168 (IntAct/BioGRID) [PMID 22939629, 32814053]; RNF181 (BioGRID) [PMID 29511261]; RNF183 (IntAct) [PMID 32814053]; RPGR (IntAct/HPRD) [PMID 16043481, 32814053]; RPN2 (BioGRID) [PMID 36168628]; RPS19BP1 (IntAct/BioGRID) [PMID 28514442, 33961781]; RUFY1 (BioGRID) [PMID 36282215]; RYBP (IntAct) [PMID 32814053, 34316702]; SAP30BP (BioGRID) [PMID 22939629]; SAR1A (BIND) [PMID 15580264]; SDHC (IntAct/BioGRID) [PMID 26638075]; SEC16A (IntAct/BioGRID) [PMID 26496610]; SEC23A (BIND/IntAct) [PMID 15580264, 32814053]; SEC24D (BIND) [PMID 15580264]; SEPTIN14 (BioGRID) [PMID 33961781]; SF3A3 (BioGRID) [PMID 26344197]; SF3B3 (BioGRID) [PMID 26344197]; SH3D19 (BioGRID) [PMID 34079125]; SH3PXD2B (BioGRID) [PMID 34079125]; SKA1 (IntAct/BioGRID) [PMID 26638075, 34079125]; SKA2 (IntAct/BioGRID) [PMID 26638075]; SKA3 (IntAct/BioGRID) [PMID 26638075, 34079125]; SKIC8 (IntAct) [PMID 32814053]; SLAIN1 (BioGRID) [PMID 34079125]; SLAIN2 (IntAct/BioGRID) [PMID 26638075, 34079125].
DCTN1 interacts with SLC16A11 (IntAct) [PMID 28666119]; SMC2 (BioGRID) [PMID 35831314]; SMC4 (BioGRID) [PMID 35831314]; SMURF1 (IntAct/BioGRID) [PMID 23184937, 32814053]; SNW1 (IntAct/BioGRID) [PMID 20467437]; SNX1 (DIP/BioGRID) [PMID 23524952, 35831314]; SNX2 (BioGRID) [PMID 35831314]; SNX27 (BioGRID) [PMID 35831314]; SNX3 (BioGRID) [PMID 35831314]; SNX4 (IntAct/DIP) [PMID 23524952]; SNX5 (BioGRID) [PMID 35831314]; SNX6 (IntAct/DIP/BioGRID) [PMID 23524952, 35831314]; SOD1 (IntAct) [PMID 21252941]; SPAG5 (IntAct/BioGRID) [PMID 26638075, 34079125]; SPAG8 (IntAct) [PMID 32814053]; SPC24 (IntAct/BioGRID) [PMID 26638075]; SPECC1 (BioGRID) [PMID 34079125]; SPECC1L (BioGRID) [PMID 34079125]; SPG11 (IntAct); SPHK2 (BioGRID) [PMID 30250299]; SPICE1 (BioGRID) [PMID 34079125]; SPTBN1 (BioGRID) [PMID 8991093]; SPTBN2 (HPRD) [PMID 11461920]; SRP9 (IntAct/BioGRID) [PMID 26638075]; SRSF1 (BioGRID) [PMID 35831314].
DCTN1 interacts with SRSF2 (IntAct/BioGRID) [PMID 26638075]; STAM2 (IntAct) [PMID 32814053]; STAT1 (IntAct/BioGRID) [PMID 20936779]; STAU1 (BioGRID) [PMID 30948266]; STIP1 (BioGRID) [PMID 33239621]; STK24 (BioGRID) [PMID 35831314]; STK26 (IntAct/BioGRID) [PMID 26638075]; STRN4 (BioGRID) [PMID 22939629]; SUPT16H (IntAct/BioGRID) [PMID 26638075]; SYNJ2 (BioGRID) [PMID 34079125]; TBC1D5 (BioGRID) [PMID 35831314]; TBCEL (IntAct/BioGRID) [PMID 26638075]; TCTE1 (IntAct) [PMID 26638075]; TDRD3 (IntAct/BioGRID) [PMID 26638075, 34079125]; TERF2 (IntAct) [PMID 32814053]; TES (BioGRID) [PMID 28378594]; TJP2 (BioGRID) [PMID 35831314]; TMEM256 (IntAct/BioGRID) [PMID 26638075]; TMEM79 (BioGRID) [PMID 34079125]; TMUB2 (IntAct) [PMID 32814053]; TNIK (IntAct) [PMID 31413325]; TNIP2 (BioGRID) [PMID 27609421]; TOLLIP (IntAct) [PMID 32814053]; TOP3B (BioGRID) [PMID 35748872]; TP53RK (IntAct/BioGRID) [PMID 23414517].
DCTN1 interacts with TRIM21 (IntAct) [PMID 32814053]; TRIM25 (BioGRID) [PMID 29117863]; TRIM26 (BioGRID) [PMID 34079125]; TRIM28 (BioGRID) [PMID 29955894, 33783327]; TRIM29 (IntAct/BioGRID) [PMID 26496610]; TRIM36 (IntAct/BioGRID) [PMID 26638075, 34079125]; TRIM67 (BioGRID) [PMID 36215168]; TRMT10A (BioGRID) [PMID 35831314]; TSFM (IntAct/BioGRID) [PMID 26638075]; TSR1 (IntAct/BioGRID) [PMID 26638075, 34079125]; TTF2 (IntAct/BioGRID) [PMID 26638075, 34079125]; TTK (IntAct/BioGRID) [PMID 26638075]; TTN (BioGRID) [PMID 34079125]; TUBA3C (IntAct/DIP) [PMID 17563362]; TUBA3D (IntAct/DIP) [PMID 17563362]; TUBA4A (HPRD) [PMID 7878030]; TUBB (HPRD) [PMID 7878030]; TUBB3 (BioGRID) [PMID 34079125]; TUBB4B (BioGRID) [PMID 35271311]; TWF1 (IntAct/BioGRID) [PMID 20360068, 32707033]; TWIST2 (IntAct) [PMID 32814053]; TXNL1 (BioGRID) [PMID 34079125]; UBA52 (IntAct) [PMID 32814053]; UBAC1 (IntAct) [PMID 32814053]; UBAC2 (IntAct) [PMID 32814053].
DCTN1 interacts with UBASH3A (IntAct) [PMID 32814053]; UBE2A (BioGRID) [PMID 28031328]; UBE2M (BioGRID) [PMID 28581483]; UBE2O (BioGRID) [PMID 34079125]; UBXN1 (IntAct) [PMID 32814053]; UFL1 (BioGRID) [PMID 32807901]; UIMC1 (IntAct) [PMID 32814053]; UPF1 (IntAct/BioGRID) [PMID 26638075]; UPF3B (BioGRID) [PMID 34079125]; UQCRC1 (IntAct/BioGRID) [PMID 26638075]; USO1 (HPRD) [PMID 12401177]; USP15 (BioGRID) [PMID 35831314]; VHL (IntAct) [PMID 17353931]; VIM (BioGRID/HPRD) [PMID 14600259, 33961781]; VIRMA (BioGRID) [PMID 29507755]; VPS26A (BioGRID) [PMID 35831314]; VPS29 (BioGRID) [PMID 35831314]; VPS35 (BioGRID) [PMID 35831314]; VPS50 (BioGRID) [PMID 35831314]; WDHD1 (BioGRID) [PMID 35831314]; WDR62 (BioGRID) [PMID 34079125]; WWC1 (DIP/BioGRID) [PMID 23524952, 28720576]; WWP2 (IntAct) [PMID 32814053]; YTHDC2 (IntAct/BioGRID) [PMID 26638075, 34079125]; YTHDF1 (IntAct/BioGRID) [PMID 26638075].
DCTN1 interacts with YTHDF2 (IntAct/BioGRID) [PMID 26638075]; YWHAB (BioGRID) [PMID 35271311]; YWHAE (BioGRID) [PMID 35271311]; YWHAH (BioGRID) [PMID 35271311]; YWHAZ (BioGRID) [PMID 35271311]; ZC2HC1A (IntAct/BioGRID) [PMID 26638075, 34079125]; ZC3H15 (IntAct/BioGRID) [PMID 26638075]; ZC3H7A (BioGRID) [PMID 34079125]; ZKSCAN1 (BioGRID) [PMID 33961781]; ZNF512B (BIND/IntAct/BioGRID) [PMID 15231748]; ZNF598 (BioGRID) [PMID 28685749, 34079125]; ZNF622 (IntAct/BioGRID) [PMID 26638075, 34079125]; ZNF8 (BIND) [PMID 15231748]; ZRANB1 (BioGRID) [PMID 35944360].
DCTN1 is in a complex with BICD2 (CORUM) [PMID 28883039]; DYNC1H1 (CORUM) [PMID 17403682]; DYNC1I1 (CORUM) [PMID 17403682, 28883039]; DYNC1LI1 (CORUM) [PMID 17403682]; DYNLL1 (CORUM) [PMID 17403682].